GOBP_DEFENSE_RESPONSE_TO_OTHER_ORGANISM
Homo sapiens, MSigDB 2026.2.Hs, GO biological process

defense response to other organism

Exact source: GO:0098542

Members (1066):
H2BC4, CCL3L3, HAMP, DEFB136, TLR8, TRIM51, AARS2, DEFB107B, PSMD13, CALM1, DEFB115, CD1D, GSN, ADM, HMGN2, DEFB121, S100A8, TRIM51G, DEFB125, BPIFB1, IKBKE, IPO5, H2BC12L, IFIT2, IGHE,
LCN2, GPS2, USP10, MBL2, SIRAL1, ZNRF1, EPG5, SLAMF8, HLA-G, CCL16, BTK, IL23R, CCL14, KLRC3, RNF34, LGALS9B, TTLL12, CYBB, KIR2DS2, NTS, CHUK, TIRAP, LGR4, DAO, IRF1,
RASGRP1, PSMB5, PIK3R6, CORO1A, RPL13A, MIR181B1, TSPAN6, GZMB, CLDN2, RAET1E, NFE2L2, IL33, PSMB3, SRC, ADRM1, STAT2, EPRS1, SQSTM1, SERINC3, CCL20, APPL2, SLAMF7, TRIM15, SPI1, WDFY1,
DEFB132, TIFA, IFNGR2, PTPN2, TRIM25, RNASE2, REL, RNASE4, CRK, IFI16, TRIM52, SMPDL3B, POLR3D, OGT, CALCA, TRIM17, P2RX7, S100A7, SEMG2, LBP, TRIM14, TRIM64B, PSMA6, CLPB, HSPA1A,
PSMA3, DEFB128, CLEC4C, CCL27, NLRP2B, RIGI, TUBB, DEFB106B, PLD4, RPS6KA3, TRIM54, CAMK2A, SLC46A2, IFIT1B, BCL10, FAM120A, KYNU, LEAP2, PSMC5, RPSA, ERAP1, EDN1, TAC1, CLEC5A, DAPK1,
C5, POLR3G, RNF170, ZDHHC4, MARCHF2, CD226, LEP, IFIT1, NLRP1, CD58, IFNA16, MASP1, TRIM55, RAET1G, SLC30A8, HERC6, C8G, IFNL2, IKBKB, PLSCR2, F12, WFDC9, FCGR2B, POMC, DNAJA3,
LAMP2, TRIM58, NOD2, PDE12, USP38, STATH, LYZ, IL17A, TREM2, CALCOCO2, RAB7B, WFDC12, TRIM39, APPL1, SETD2, IGHD, TRIM28, CREBBP, CCL21, NAGK, PGC, USP7, OAS2, ENPP3, CASR,
FGA, PYDC5, PRMT5, CLEC6A, C8A, PSMB2, USP18, WNT5A, CXCL12, DDX39A, TREML4, HSP90B1, CFHR5, LPO, CRISP3, ZNRF4, UNC93B1, IFI6, PSMD11, USP17L2, DEFB126, DTX4, IFNW1, ZDHHC9, TRAF3,
LILRA2, PELI2, CADM1, PSPC1, RIOK3, NLRP4, CCL18, BIRC2, IRAK4, HMGB2, S100A14, POLR3F, CCL7, DEFA1, EREG, KIR3DL1, IL12B, TRIM63, TRIML1, TNIP3, SRPK2, CYP27B1, SMURF1, VIP, IFNL3,
PTPN6, WFDC3, TRIM35, CD2, PDPK1, DEFB105A, TLR9, BATF, PSMD6, RIPK2, STAT1, MIR520B, SMARCA5, FBXO2, ZDHHC11B, DEFB123, OASL, TRIM77, CXCL14, FGB, PTPRS, PSMB7, DEFB104B, IRF7, PGLYRP2,
APOL1, RAF1, RAB11FIP2, MYO1F, MIR210, LRRC14, SNX3, IFNLR1, SIN3A, TRIM48, TRIM41, RNF135, TRIML2, TRIM31, BPI, DDX3X, MPEG1, NPPB, TLR4, HRG, ADCY7, CTSG, GBP1, IGHG4, RPL39,
RNASE3, TLR3, DEFB130A, IL12RB1, IL12A, KAT2A, MIR21, AP3B1, CD300H, TASL, ISG15, GNLY, TFEB, RALB, XCL2, TRIM69, TRIM40, IL36RN, CYBC1, BRCC3, DHX16, CCL13, FGR, RASGRP4, TXK,
VAMP7, CFB, TRIM8, SEMG1, CX3CL1, IL17F, ULBP1, HCST, ADAM15, LGALS9C, MUC7, NFKBIZ, LY86, IRF4, LRP8, PPP1R14B, PARP9, H2BC17, NCF2, DCD, NECTIN4, CCDC88B, TAX1BP1, OPTN, HLA-A,
CXCL5, H2BC7, FPR2, CCL4, CXCL1, CCDC92, ASS1, PQBP1, MMP12, PRSS3, DEFA4, MIRLET7B, WFDC11, NLRP10, TRIL, EPX, MIR4691, SLC19A1, GPR108, IFNA6, IGHG2, CCL15, TRIM73, PRKRA, CCL5,
RFPL4B, SLC15A3, NLRC3, EGFR, IFNA21, KCNK6, SMURF2, RNASE7, JCHAIN, DEFB108A, DEFB113, IFNK, NLRC5, KRT16, PUM1, GBP5, AKAP1, NOD1, DEFB114, IFNA4, ZDHHC5, ROMO1, IGHG3, CUL1, B2M,
CLEC4E, PRKCE, IFNA14, TLR7, UBE2W, SMIM30, C1QBP, APOBEC3G, PSMA2, PSMD1, SIRPA, PVR, BST2, LILRA4, GBP6, DMBT1, PARP1, UBA7, NCF1, PSMB6, AZU1, CLNK, PARP14, DEFB127, RPS6KB1,
UBQLN1, MAP3K7, LYN, DEFA1B, TRAF2, MORC3, VNN1, STING1, C7, PPARG, SPRR2A, PIK3CG, RNASET2, TYROBP, H2BC15, JAK2, SHFL, PSMC6, GBP7, RFTN1, CNOT7, RSAD2, ITCH, PIK3R1, CSNK1A1,
TRIM22, TRIM65, CCL28, CX3CR1, ABHD8, LRSAM1, TLR1, DEFB131A, H2BC6, RAB2B, SUSD4, TF, ULBP2, ZDHHC1, IFNE, CCL8, RNASE8, DAB2IP, PSMB4, PIK3CB, CYLD, RFPL1, APOBEC3C, GALP, TRAF3IP3,
UFD1, PSMD4, NECTIN2, CCDC134, NR1H2, CARD9, PCBP2, PI3, PSMD12, TRIM49B, NCR1, PIM1, EP300, C4A, DEFB135, PLEKHM2, RARRES2, HLA-DPA1, CST9L, CD200, SFN, CD14, DEFB112, RTN4, GPATCH3,
ATG12, ADAM8, APP, MSRB1, AIM2, CXCL6, MNDA, TYK2, SLC26A6, SLC22A5, PF4, PPT1, PSMD8, DEFB1, NPLOC4, DEFB4A, IFI35, ZDHHC12, TRIM7, SNCA, TRIM4, IRGM, TRIM62, HSP90AA1, ALPK1,
RAET1L, CRTAM, APOBEC3H, PRTN3, WFDC10A, F2, ANKHD1, GARIN5A, H2BC13, TANK, PSMA7, KLK3, N4BP1, KLRD1, NMI, IFNA17, NLRX1, CD36, HLA-E, RBX1, ATG5, BATF2, TNIP2, NOP53, IGHG1,
GBP3, NONO, TRIM68, CXCL10, MIRLET7I, IGHA2, AURKB, CCL24, APCS, NFKB1, GAPDH, MAP2K6, SKP1, HAVCR2, PAK2, GFI1, CXCL9, TICAM1, WFDC10B, CST9, SERPING1, CXCL8, PJA2, FYN, PSMA5,
TBK1, IRF8, DEFB106A, MIR149, LGALS9, BPIFB3, CASP1, CXCL13, IFNA10, CITED1, IFNB1, KLK7, LRRC19, MIR520E, VSIG4, CRIPTO, SRPK1, LYST, IL21, PGLYRP1, UAP1, IFI27, HLA-C, IFITM2, GATA6,
LTF, HDAC6, SERPINB9, SERPINB4, KIR2DL4, FCN2, CARD8, CAMP, SAMHD1, SYNCRIP, PSMA4, APOBEC3D, NPY, TUBB4B, TLR6, HCK, CEACAM1, ECSIT, SERINC5, DEFB103B, RNF220, ZDHHC3, H2BC10, HTN3, MAVS,
LILRB1, H2BC5, MIR758, IFIT3, NLRP3, USP29, INPP5D, FAM3A, POLR3C, HSPD1, DUOX1, TRIM27, POLR3A, HMGB1, RFPL4A, RFPL3, IGHA1, DEFB110, TGFB1, PSMB8, ZBP1, TREML1, DEFB103A, PTPN22, TRAF6,
YWHAE, IFIT5, USP27X, APOBEC3A, FCN1, APOE, OTUD4, FADD, LATS2, RNASE6, PML, TSLP, TRIM59, JAK1, H2BC19P, IGHM, IL10RB, UBE2K, HLA-F, GCH1, GBP2, TLR5, LAMP1, DEFB105B, TNF,
MIF, MALT1, RBM47, ZDHHC11, DEFB124, H2BC3, ZC3HAV1, HERC5, CTSS, SARM1, TKFC, PF4V1, CCL11, TARBP2, PSME1, PPBP, IFNL4, H2BC9, RNF144A, PIK3AP1, CH25H, GIGYF2, PSMB9, TRIM49D2, CR1,
XRCC6, RNF125, TRIM6, PSME2, LYAR, SP100, LATS1, KLRK1, CPT1A, TRIM64C, HEXIM1, DEFA3, IFITM3, DEFB131B, SMAD6, IFNA1, BIRC3, DEFB119, PRKDC, ARL8B, CD300LF, PLA2G1B, AKIRIN2, OAS3, MIR200C,
CFP, PLA2G6, DEFB116, ZDHHC18, NLRP6, CFD, BSPRY, PSMD7, TRIM5, CCL17, RNF213, SLC11A1, CALHM6, SEM1, RNF39, LYPLAL1, F2RL1, HLA-B, CGAS, PLCG2, ERBIN, DEFB118, CLEC2A, MIR17, SEC61A1,
CD300C, DEFB104A, PYDC2, CCL19, IRF2, OTOP1, H2BC26, PHB1, ATAD3A, RNF31, KLRC4, DCST1, GNAS, MFHAS1, TNFAIP3, UBE2N, CD74, MASP2, H2BC21, RFPL4AL1, TRIM49D1, RBM14, PSMC1, IFNAR1, ACOD1,
CD300E, PSMD2, NEK7, LY6E, CXCL16, PIK3CD, CFI, TRIM38, DDX41, LRRC15, DHX9, IRF3, CD300A, CLEC12B, USP50, CCL1, PSMC4, USP15, CYBA, TRIM60, TOR2A, TRIM11, CXCL3, H2BC8, MIR200B,
WFDC2, TRIM74, TRIM13, TRIM26, H2BC11, TRIM32, GSDMB, SFPQ, TICAM2, HDAC4, DDX60, PSMC2, MARK4, EIF4E2, CD244, MAPK8, PSMD14, PYCARD, ANG, WFDC13, REG1B, ZNF697, XRCC5, LACC1, APOA4,
KRT6A, SPAG11B, CRP, YWHAZ, C4B, MID2, AZI2, SCIMP, METTL3, H2BC18, TRIM43, SKP2, KIF5B, NR1D1, TRIM75, KLK5, XCL1, CSF1, PIKFYVE, TRIM64, PRKD1, DEFA6, SHMT2, MUL1, PRSS2,
CD160, CLDN1, USP20, LGALS3, TAB1, IFNA8, TLR2, SMPD1, IRF5, MARCHF5, TRIM21, COLEC10, UBL7, XIAP, CIITA, FAU, GDI1, CCL22, TRIM43B, SEC14L1, LRCH4, H2BC14, UMOD, TLR10, DHX15,
TRIM34, HSPA1B, COLEC12, H2BC12, SLAMF6, OAS1, TBKBP1, OR6A2, FCRL3, GRB2, NR1H4, PLD3, SMPDL3A, NLRC4, MAPKAPK2, IFNG, IKBKG, PTPN1, FASLG, TOMM70, RNF185, FCGR3A, RPS19, C9, KLRF2,
CCL25, TRIM10, WFDC5, S100A9, CACTIN, PLSCR1, NUB1, CFH, DAPK3, KLRC2, RFPL2, PHB2, YTHDF2, PUM2, IFNA7, NR1H3, GZMK, TRIM72, NFKBIA, TRIM49C, RELA, PGLYRP3, PLA2G5, SLC15A2, PYDC1,
FCER1G, SPINK5, TIFAB, NMB, FCAR, PGLYRP4, PSMB1, CASP6, CEP63, MICA, DHX58, TRIM56, SPSB3, CASP8, NINJ1, REG3G, GRAMD4, NOS2, APOBEC3B, CSF1R, SLC15A4, MEFV, KNG1, IFNA2, ADAMTS13,
C6, IRAK2, FFAR2, TRAFD1, ZCCHC3, TMEFF1, MIR140, CCL2, RNF115, HSPA8, AQP4, LY96, MATR3, UBD, CR2, PSMA1, STMP1, TRIM44, KRT1, PTPN11, CXCL11, A2M, IRAK1, FBXL2, DEFB107A,
PPP6C, AKT1, IFNL1, NAIP, S100A12, CHGA, MSR1, CLEC4D, CDC37, NFKBIL1, MYD88, CD274, TRIM3, ARG1, DUS2, NLRP9, HTN1, PSMB10, IFIH1, PIK3C3, EIF2AK2, DEFA5, OTULIN, BANF1, PSMC3,
ZNFX1, NCR3, IFITM1, TRIM50, NQO1, TP53, NCK1, NMBR, REG3A, DHX33, INAVA, TMEM120A, SH2D1B, KAT5, REG1A, CCL3, CXCL2, INS, IFNAR2, FCN3, APOBEC3F, CCL4L2, IRAK3, C8B, TTC4,
BPIFA1, ARRB2, GRN, KLRB1, CST9LP1, POLR3B, TRIM61, CLEC4A, CCL23, PPP2CA, MAPKAPK3, AP1G1, NKG7, AIF1, SLPI, ULBP3, USP44, VAV1, PTX3, CEBPG, CCL26, BECN1, TNIP1, LGALS8, SENP7,
KLRC1, MIR708, TRIM49, PBLD, ELANE, MIR19A, C2, IFNA5, ABHD17A, PAK1, CD47, PSMD3, ADAR, CPTP, ANKRD17, RELB, KLRC4-KLRK1, C3, KCNK13, TYRO3, GBP4, MIR146A, SYK, DEFB134, IGKV3-20,
DHX35, CLEC7A, MIR20A, DRD2, MX1, YTHDF3, IFNGR1, DEFB133, TIGIT, TREX1, COLEC11, RPL30, SFTPD, PYHIN1, UBE2L6, PAK3
